Organism: Homo sapiens
Source: DSigDB
Evidence: ChEMBL activity

Targets (6):
- KDM4A (lysine demethylase 4A): Potency 31622.8 nM
- PTPN11 (protein tyrosine phosphatase non-receptor type 11)
- BAZ2B (bromodomain adjacent to zinc finger domain 2B): Potency 14125.4 nM
- ALDH1A1 (aldehyde dehydrogenase 1 family member A1): Potency 12589.3 nM
- MAPT (microtubule associated protein tau): Potency 12589.3 nM
- POLB (DNA polymerase beta): Potency 22387.2 nM

Compound: Cryptotanshinone
